Relations of Homo sapiens CALM3 in curated interaction databases, through Pathway Commons (part 1 of 2)

CALM3 interacts with AAR2 (BioGRID) [PMID 28515276]; AATK (BioGRID) [PMID 35384245]; ABCD3 (BioGRID) [PMID 35271311]; ABHD10 (BioGRID) [PMID 35271311]; ABL2 (BioGRID) [PMID 33961781]; ACADM (BioGRID) [PMID 15840729]; ACE2 (BioGRID) [PMID 18070603, 19164471, 34709727]; ACTC1 (BioGRID) [PMID 30890647]; ACTN2 (DIP) [PMID 9009191]; ACTN4 (BioGRID) [PMID 35271311]; ACTR2 (BioGRID) [PMID 35271311]; ADAMTS12 (BioGRID) [PMID 25416956]; ADCY8 (BioGRID/HPRD) [PMID 10075700, 16258073]; ADCYAP1R1 (BIND/HPRD) [PMID 15670850]; ADD1 (HPRD) [PMID 8663089]; ADD2 (HPRD) [PMID 7490111]; ADRB2 (BioGRID) [PMID 23798571]; ADSS2 (DIP) [PMID 16299511]; AGAP3 (BioGRID) [PMID 33961781]; AGR2 (HPRD) [PMID 11448995]; AIF1L (BioGRID) [PMID 35271311]; AKAP5 (BioGRID/HPRD) [PMID 9202019]; AKAP6 (BioGRID) [PMID 15840729]; AKAP9 (BioGRID/HPRD) [PMID 12221128, 33961781]; AKT1 (BioGRID) [PMID 15840729].
CALM3 interacts with ALK (BioGRID) [PMID 35384245]; AMFR (BioGRID) [PMID 30230921]; AMOT (BioGRID) [PMID 35271311]; AMPH (BioGRID) [PMID 27093085]; ANKS6 (BioGRID) [PMID 35271311]; ANLN (BioGRID) [PMID 26496610, 31586073, 33961781]; ANP32A (BioGRID) [PMID 24981860]; ANP32B (BioGRID) [PMID 24981860]; ANPEP (BioGRID) [PMID 34709727]; ANXA5 (BioGRID) [PMID 24981860]; APEX1 (BioGRID) [PMID 28986522]; API5 (BioGRID) [PMID 27684187]; APP (IntAct) [PMID 32814053]; APPBP2 (BioGRID) [PMID 25416956]; AR (BioGRID/HPRD) [PMID 14695896, 32814769, 35785414]; ARFIP2 (BioGRID) [PMID 33961781]; ARHGAP19 (BioGRID) [PMID 35271311]; ARHGAP21 (BioGRID) [PMID 33961781, 35271311]; ARHGAP8 (BioGRID) [PMID 33961781]; ARHGEF12 (BioGRID) [PMID 35271311]; ARHGEF17 (BioGRID) [PMID 33961781]; ARHGEF7 (BioGRID) [PMID 22588125]; ARL6IP6 (BioGRID) [PMID 35271311]; ARMC1 (BioGRID) [PMID 15840729]; ARNT (BioGRID) [PMID 27684187, 33961781].
CALM3 interacts with ARPC1A (BioGRID) [PMID 35271311]; ARPC2 (BioGRID) [PMID 35271311]; ARPC3 (BioGRID) [PMID 35271311]; ARPC4 (BioGRID) [PMID 35271311]; ARPC5 (BioGRID) [PMID 35271311]; ARPC5L (BioGRID) [PMID 35271311]; ARRB1 (BioGRID) [PMID 17620599]; ARRB2 (BioGRID) [PMID 17620599]; ASCL2 (HPRD) [PMID 10757985]; ASPM (BioGRID) [PMID 33961781, 35271311]; ATP2B1 (BioGRID/HPRD) [PMID 1332771, 18201104, 33961781, 35271311]; ATP2B2 (BioGRID) [PMID 33961781]; ATP2B3 (BioGRID) [PMID 33961781]; ATP2B4 (BIND/DIP/BioGRID) [PMID 10493800, 33961781, 35271311]; ATP5IF1 (BioGRID) [PMID 24981860]; ATRX (BioGRID) [PMID 15840729, 35271311]; AURKB (BioGRID) [PMID 23370391, 31586073]; AXL (BioGRID) [PMID 35384245]; BAG1 (BioGRID) [PMID 34428256]; BAG5 (BioGRID) [PMID 32850835]; BAP1 (BioGRID) [PMID 35446349]; BASP1 (BioGRID) [PMID 24981860]; BCL2L1 (BioGRID) [PMID 27684187]; BIN1 (BioGRID) [PMID 27093085]; BLMH (BioGRID) [PMID 24981860].
CALM3 interacts with BLTP3A (BioGRID) [PMID 33961781]; BMI1 (BioGRID) [PMID 24457600]; BRWD1 (BioGRID) [PMID 15840729]; BSG (BioGRID) [PMID 35271311]; BTF3 (BioGRID) [PMID 33644029]; BVES (BioGRID) [PMID 33961781]; C11orf65 (IntAct/BioGRID) [PMID 25416956, 32296183]; C4orf3 (BioGRID) [PMID 21516116]; C5AR2 (BioGRID) [PMID 28298427]; C9orf40 (BioGRID) [PMID 33961781]; CABIN1 (BIND) [PMID 15902271]; CACNA1A (BioGRID) [PMID 21078624]; CACNA1C (BIND/IntAct/DIP/BioGRID) [PMID 14527397, 16299511, 16338416, 18535142, 19279214]; CACNG2 (HPRD) [PMID 15902271]; CALCR (BIND) [PMID 15670850]; CALD1 (BioGRID/HPRD) [PMID 9003189, 11736632]; CALM1 (BIND/IntAct/BioGRID) [PMID 1519061, 9468306, 10207003, 12485993, 14527397, 15719022 and 1 more]; CALM2 (BioGRID) [PMID 35271311]; CALML3 (BioGRID) [PMID 33961781, 35271311]; CALR (BioGRID) [PMID 24981860]; CAMK1 (DIP/BioGRID/HPRD) [PMID 7559563, 20668654, 33961781, 35271311]; CAMK1D (IntAct/BioGRID) [PMID 28514442, 33961781]; CAMK2A (IntAct/DIP/BioGRID) [PMID 17353931, 20668654, 21884935]; CAMK2B (IntAct/DIP/BioGRID) [PMID 12810722, 20668654, 33961781, 35271311]; CAMK2D (DIP/BioGRID) [PMID 20668654, 33961781, 35271311].
CALM3 interacts with CAMK2G (DIP/BioGRID/HPRD) [PMID 10860555, 20668654, 33961781, 35271311]; CAMK4 (DIP) [PMID 20668654]; CAMKK1 (BioGRID/HPRD) [PMID 7642608, 33961781, 35271311]; CAMKK2 (BioGRID/HPRD) [PMID 11395482, 20562859, 33961781, 35271311]; CAMKMT (BioGRID) [PMID 23349634, 33961781]; CAMTA2 (IntAct/BioGRID) [PMID 25416956, 32296183]; CAPZA1 (BioGRID) [PMID 35271311]; CAPZA2 (BioGRID) [PMID 35271311]; CAPZB (BioGRID) [PMID 35271311]; CASP8AP2 (BioGRID) [PMID 15840729]; CBL (BioGRID) [PMID 22588125]; CCDC102A (BioGRID) [PMID 33961781]; CCDC124 (BioGRID) [PMID 35271311]; CCDC14 (BioGRID) [PMID 15840729]; CCDC8 (BioGRID) [PMID 33961781, 35271311]; CCDC88A (BioGRID) [PMID 33961781]; CCNA2 (BioGRID) [PMID 14695896]; CCND2 (BioGRID) [PMID 22323446]; CCNE1 (BioGRID) [PMID 16627785, 21372285]; CCNF (BioGRID) [PMID 33729478, 36114006]; CCP110 (BioGRID) [PMID 16760425, 26638075, 27173435, 35271311]; CD33 (IntAct/BioGRID) [PMID 28514442, 33961781]; CDC37L1 (BioGRID) [PMID 15840729]; CDC42 (IntAct/BioGRID) [PMID 31980649, 35271311]; CDC5L (BioGRID) [PMID 15840729].
CALM3 interacts with CDC73 (BioGRID) [PMID 33961781, 35271311]; CDK5RAP2 (BioGRID) [PMID 35271311]; CDK9 (BioGRID) [PMID 27684187]; CDY2A (BioGRID) [PMID 16512683]; CDY2B (BioGRID) [PMID 16512683]; CENPJ (BioGRID) [PMID 26638075]; CEP104 (BioGRID) [PMID 26638075]; CEP131 (BioGRID) [PMID 35271311]; CEP290 (IntAct/BioGRID) [PMID 23446637, 26638075, 27173435, 33961781, 35271311]; CEP78 (BioGRID) [PMID 24981860]; CEP97 (BioGRID) [PMID 26638075, 27173435, 35271311]; CETN1 (BioGRID) [PMID 16760425]; CETN2 (BioGRID) [PMID 35271311]; CETN3 (BioGRID) [PMID 35271311]; CFL1 (BioGRID) [PMID 35271311]; CFTR (BioGRID) [PMID 26618866]; CHEK2 (BioGRID) [PMID 33901880]; CHMP1A (BioGRID) [PMID 33961781]; CHMP4B (BioGRID) [PMID 31586073]; CHRM3 (BioGRID) [PMID 28298427]; CIR1 (BioGRID) [PMID 33961781]; CIT (BioGRID) [PMID 31586073]; CKMT1A (BioGRID) [PMID 15840729]; CKMT1B (BioGRID) [PMID 15840729]; CLEC4D (BioGRID) [PMID 34709727].
CALM3 interacts with CLEC4E (BioGRID) [PMID 34709727]; CLEC7A (BioGRID) [PMID 25416956]; CLINT1 (BioGRID) [PMID 15840729]; CLIP1 (BioGRID) [PMID 15840729]; CLTB (HPRD) [PMID 7836475]; CNGA2 (HPRD) [PMID 12626507]; CNN1 (BioGRID/HPRD) [PMID 2161834, 2455687]; COX6C (BioGRID) [PMID 27173435]; CRHR1 (BIND/HPRD) [PMID 15670850]; CSF1R (BioGRID) [PMID 35384245]; CSNK2A1 (BioGRID/HPRD) [PMID 3472906, 11827172, 12901717]; CSNK2A2 (HPRD) [PMID 8639568]; CSNK2B (BioGRID) [PMID 11827172, 12901717]; CTBP1 (BioGRID) [PMID 36688959]; CTNNB1 (BioGRID) [PMID 27684187]; CTPS1 (BioGRID) [PMID 35831314]; CTSB (BioGRID) [PMID 34709727]; CTSL (BioGRID) [PMID 34709727]; CTSS (BioGRID) [PMID 34709727]; CTTN (BioGRID) [PMID 35271311]; CTTNBP2NL (BioGRID) [PMID 35271311]; CUL1 (BioGRID) [PMID 21145461]; CUL3 (BioGRID) [PMID 21145461, 35563538]; CUL4B (BioGRID) [PMID 21145461]; CUL7 (BioGRID) [PMID 33961781, 35271311].
CALM3 interacts with CYLD (BioGRID) [PMID 27591049]; DAPK1 (BioGRID) [PMID 15048887, 20103772]; DBN1 (BioGRID) [PMID 26496610]; DCTN2 (BioGRID) [PMID 10827182]; DCUN1D1 (BioGRID) [PMID 15840729]; DDAH1 (BioGRID) [PMID 15840729]; DDIT4L (IntAct/BioGRID) [PMID 32296183]; DDR2 (BioGRID) [PMID 35384245]; DDRGK1 (BioGRID) [PMID 32807901]; DDX21 (BioGRID) [PMID 15840729]; DDX39B (BioGRID) [PMID 24981860, 27684187]; DDX3X (BioGRID) [PMID 17696464]; DDX49 (BioGRID) [PMID 33961781, 35271311]; DDX5 (BioGRID/HPRD) [PMID 7525583, 15840729, 17696464]; DDX55 (BioGRID) [PMID 35271311]; DENND4A (BioGRID) [PMID 33961781, 35271311]; DENND4B (BioGRID) [PMID 33961781]; DENND4C (BioGRID) [PMID 33961781, 35271311]; DHX30 (BioGRID) [PMID 35271311]; DIDO1 (BioGRID) [PMID 35271311]; DISC1 (BioGRID) [PMID 29961565]; DLG1 (HPRD) [PMID 12189141]; DLG3 (BioGRID/HPRD) [PMID 10026200, 33961781]; DLST (IntAct/BioGRID) [PMID 29128334]; DMAP1 (BioGRID) [PMID 35271311].
CALM3 interacts with DMXL1 (BioGRID) [PMID 15840729]; DNAAF2 (BioGRID) [PMID 27173435]; DNAAF4 (BioGRID) [PMID 27173435]; DNAJC13 (BioGRID) [PMID 15840729]; DNM1L (IntAct/BioGRID) [PMID 29128334]; DOCK11 (BioGRID) [PMID 15840729]; DOCK3 (BioGRID) [PMID 15840729]; DOCK7 (BioGRID) [PMID 33961781, 35271311]; DPP4 (BioGRID) [PMID 34709727]; DRD2 (BIND/BioGRID) [PMID 16051151, 28298427]; DST (BioGRID) [PMID 15840729]; DUSP22 (BioGRID) [PMID 33961781]; DUX4 (BioGRID) [PMID 26816005]; E2F1 (BIND) [PMID 12808131]; ECT2 (BioGRID) [PMID 31586073]; EDF1 (HPRD) [PMID 10816571]; EFHD1 (BioGRID) [PMID 35271311]; EFNB3 (BioGRID) [PMID 33961781]; EFTUD2 (BioGRID) [PMID 28515276]; EGFR (BIND/IntAct/BioGRID/HPRD) [PMID 9425043, 11853560, 12153558, 12359306, 14960328, 16793002 and 5 more]; EIF3C (BioGRID) [PMID 15840729]; EIF3H (BioGRID) [PMID 35271311]; EIF3K (BioGRID) [PMID 35271311]; EIF3M (BioGRID) [PMID 35271311]; EIF5B (BioGRID) [PMID 27173435].
CALM3 interacts with EIF6 (BioGRID) [PMID 24981860]; ELAVL1 (IntAct/BioGRID) [PMID 19322201, 20370918]; ELF2 (BioGRID) [PMID 33961781]; ELFN2 (BioGRID) [PMID 33961781]; EMC1 (BioGRID) [PMID 27342126]; EME1 (BioGRID) [PMID 33961781]; ENO1 (BioGRID) [PMID 24981860]; EP300 (BioGRID) [PMID 30110629]; EPHA1 (BioGRID) [PMID 35384245]; EPHA10 (BioGRID) [PMID 35384245]; EPHA2 (BioGRID) [PMID 35384245]; EPHA3 (DIP/BioGRID) [PMID 19823572, 35384245]; EPHA4 (BioGRID) [PMID 33961781, 35384245]; EPHA5 (BioGRID) [PMID 35384245]; EPHA6 (BioGRID) [PMID 35384245]; EPHA7 (BioGRID) [PMID 35384245]; EPHA8 (BioGRID) [PMID 35384245]; EPHB2 (BioGRID) [PMID 35384245]; EPHB6 (BioGRID) [PMID 35384245]; ERBB2 (IntAct/BioGRID) [PMID 15080792, 31980649, 35384245]; ERBB3 (IntAct/BioGRID) [PMID 31980649, 35384245]; ESCO1 (BioGRID) [PMID 35271311]; ESR1 (BioGRID/HPRD) [PMID 11981030, 31527615, 33731348, 34591612]; ESR2 (IntAct/BioGRID/HPRD) [PMID 11981030, 21951318, 29509190]; ESS2 (BioGRID) [PMID 33961781].
CALM3 interacts with EWSR1 (BioGRID/HPRD) [PMID 9341188]; EZH2 (BioGRID) [PMID 36517590]; FAM83B (BioGRID) [PMID 33961781]; FAM83C (IntAct/BioGRID) [PMID 30021884]; FBP1 (BioGRID) [PMID 32041737]; FBXO30 (BioGRID) [PMID 33961781]; FBXO45 (BioGRID) [PMID 35271311]; FBXO9 (BioGRID) [PMID 15840729]; FBXW7 (BioGRID) [PMID 33658012]; FBXW8 (BioGRID) [PMID 33961781]; FECH (BioGRID) [PMID 27173435, 33961781, 35271311]; FER (HPRD) [PMID 10411641]; FGF13 (DIP) [PMID 22705208]; FGFR2 (BioGRID) [PMID 35384245]; FGFR3 (BioGRID) [PMID 35384245]; FGFR4 (BioGRID) [PMID 35384245]; FKBP1B (IntAct) [PMID 19332786, 23233753]; FKBP3 (BioGRID) [PMID 15840729, 24981860]; FKBP4 (BioGRID) [PMID 7887964]; FKBP8 (BIND/BioGRID) [PMID 15990872, 17379601, 17942410]; FLNA (BioGRID) [PMID 26496610, 35271311]; FLNB (BioGRID) [PMID 35271311]; FLT1 (BioGRID) [PMID 35384245]; FLT3 (BioGRID) [PMID 35384245]; FLT4 (BioGRID) [PMID 35384245].
CALM3 interacts with FLYWCH2 (BioGRID) [PMID 33961781]; FMC1 (BioGRID) [PMID 33961781]; FOS (BioGRID) [PMID 35140242]; FOXC1 (BioGRID) [PMID 34551306]; FOXL1 (BioGRID) [PMID 35140242]; FOXO1 (BioGRID) [PMID 36964488]; FURIN (BioGRID) [PMID 34709727]; GAD1 (BioGRID) [PMID 15686475]; GAD2 (BioGRID) [PMID 15686475]; GADD45GIP1 (BioGRID) [PMID 35271311]; GAK (BioGRID) [PMID 26496610]; GAP43 (BIND/DIP/BioGRID/HPRD) [PMID 8872303, 12805215]; GAPVD1 (BioGRID) [PMID 35831314]; GATA4 (BioGRID) [PMID 35140242]; GCG (BioGRID) [PMID 30713523]; GCLM (BioGRID) [PMID 21988832]; GEM (BioGRID) [PMID 8810259]; GFM2 (BioGRID) [PMID 33961781]; GGN (BioGRID) [PMID 16512683]; GID8 (BioGRID) [PMID 27173435]; GJB1 (BioGRID/HPRD) [PMID 10852921, 30401746]; GLP1R (BIND/HPRD) [PMID 15670850]; GLP2R (BIND/HPRD) [PMID 15670850]; GNAS (BioGRID) [PMID 15840729]; GP1BA (BioGRID) [PMID 11468167].
CALM3 interacts with GP5 (BioGRID) [PMID 11468167]; GP6 (BioGRID) [PMID 12594225, 20946164]; GRAMD1A (BioGRID) [PMID 33961781, 35271311]; GRAMD1B (BioGRID) [PMID 33961781]; GRAMD1C (BioGRID) [PMID 33961781]; GRB2 (BioGRID) [PMID 19380743]; GRB7 (BIND/IntAct/BioGRID) [PMID 15806159]; GRIN1 (HPRD) [PMID 9728925]; GRK1 (HPRD) [PMID 9753452]; GRK4 (BioGRID/HPRD) [PMID 9092566]; GRK5 (BioGRID) [PMID 9092566]; GRM3 (HPRD) [PMID 15494036]; GRM4 (HPRD) [PMID 15494036]; GRM5 (BioGRID/HPRD) [PMID 9242710, 11953448, 23152621]; GRM7 (HPRD) [PMID 11953448]; GSC2 (IntAct/BioGRID) [PMID 32296183]; GTF2I (BioGRID) [PMID 15840729]; H1-10 (BioGRID) [PMID 35271311]; H2AC4 (BioGRID) [PMID 27248496]; H2AC8 (BioGRID) [PMID 27248496]; H2AX (BioGRID) [PMID 16522924, 20000738]; H2BC3 (BioGRID) [PMID 27248496]; H2BC5 (BioGRID) [PMID 35271311]; H4C1 (BioGRID) [PMID 27248496, 30804502]; H4C11 (BioGRID) [PMID 27248496, 30804502].
CALM3 interacts with H4C12 (BioGRID) [PMID 27248496, 30804502]; H4C13 (BioGRID) [PMID 27248496, 30804502]; H4C14 (BioGRID) [PMID 27248496, 30804502]; H4C15 (BioGRID) [PMID 27248496, 30804502]; H4C16 (BioGRID) [PMID 27248496, 30804502]; H4C2 (BioGRID) [PMID 27248496, 30804502]; H4C3 (BioGRID) [PMID 27248496, 30804502]; H4C4 (BioGRID) [PMID 27248496, 30804502]; H4C5 (BioGRID) [PMID 27248496, 30804502]; H4C6 (BioGRID) [PMID 27248496, 30804502]; H4C8 (BioGRID) [PMID 27248496, 30804502]; H4C9 (BioGRID) [PMID 27248496, 30804502]; HDAC4 (BioGRID) [PMID 27684187]; HDAC6 (BioGRID) [PMID 35676659]; HECW2 (BioGRID) [PMID 24163370]; HERC2 (BioGRID) [PMID 15840729]; HINT3 (BioGRID) [PMID 33961781]; HIP1 (BioGRID) [PMID 35271311]; HLCS (BioGRID) [PMID 33961781]; HMBOX1 (BioGRID) [PMID 35271311]; HMCES (BioGRID) [PMID 33961781]; HMG20A (BioGRID) [PMID 35271311]; HMGN1 (BioGRID) [PMID 24981860]; HMMR (BioGRID/HPRD) [PMID 10547355]; HNF1A (BioGRID) [PMID 17353931].
CALM3 interacts with HNRNPLL (BioGRID) [PMID 33961781]; HSP90AA1 (BioGRID/HPRD) [PMID 7887964, 8486648]; HSP90B1 (BioGRID) [PMID 24981860]; HSPA4 (BioGRID) [PMID 7887964]; HSPE1 (BioGRID) [PMID 24981860]; HTR2C (BioGRID/HPRD) [PMID 18768750]; HTRA4 (BioGRID) [PMID 31470122]; HTT (BioGRID) [PMID 25959826]; HUWE1 (BioGRID) [PMID 15840729]; HYPK (BioGRID) [PMID 23272104]; IDH1 (BioGRID) [PMID 31983428]; IFITM1 (BioGRID) [PMID 34709727]; IFITM3 (BioGRID) [PMID 34709727]; IGF1R (BioGRID) [PMID 35384245]; IGF2BP3 (BioGRID) [PMID 35031058]; IL11 (BioGRID) [PMID 26726132]; IMMT (BioGRID) [PMID 15840729]; INF2 (BioGRID) [PMID 35271311]; INSR (HPRD) [PMID 12153558]; INSRR (BioGRID) [PMID 35384245]; INVS (BIND/BioGRID) [PMID 15723066, 33961781]; IQCB1 (BIND/IntAct/BioGRID/HPRD) [PMID 15723066, 21565611, 23446637, 27173435, 33961781, 35271311]; IQCE (IntAct/BioGRID) [PMID 25416956, 32296183]; IQCG (IntAct/BioGRID) [PMID 32296183]; IQCN (IntAct/BioGRID/HPRD) [PMID 16189514, 25416956, 32296183].
CALM3 interacts with IQGAP1 (IntAct/BioGRID/HPRD) [PMID 8670801, 11734550, 12446675, 18567582, 22519731, 26496610 and 3 more]; IQGAP2 (BioGRID/HPRD) [PMID 8756646, 27173435, 33961781]; IQGAP3 (BioGRID) [PMID 25416956, 27173435, 35271311]; IQSEC2 (IntAct/BioGRID) [PMID 30842726, 33961781, 35271311]; IRX5 (BioGRID) [PMID 33961781]; ITFG1 (BioGRID) [PMID 25437307]; ITGA6 (BioGRID) [PMID 15840729]; ITPKA (BioGRID/HPRD) [PMID 1660262, 33961781]; ITPKB (HPRD) [PMID 9374536]; ITPR1 (BioGRID) [PMID 17696464]; ITPR2 (BioGRID) [PMID 35271311]; ITPR3 (BioGRID) [PMID 35271311]; ITPRID2 (BioGRID) [PMID 33961781, 35271311]; JAK2 (BioGRID) [PMID 12626508]; JOSD1 (BioGRID) [PMID 19615732]; JRK (BioGRID) [PMID 33961781]; JUP (BioGRID) [PMID 27684187]; KCNB1 (BioGRID) [PMID 26487174]; KCNH1 (BioGRID) [PMID 10880439]; KCNIP3 (BioGRID) [PMID 17189291]; KCNN1 (IntAct/BioGRID) [PMID 32296183]; KCNN2 (DIP/BioGRID/HPRD) [PMID 11323678, 19815520]; KCNN3 (BioGRID) [PMID 10026195]; KCNN4 (BioGRID/HPRD) [PMID 10026195]; KCNQ1 (DIP) [PMID 25441029].
CALM3 interacts with KCNQ2 (BioGRID/HPRD) [PMID 12032157]; KCNQ3 (HPRD) [PMID 12032157]; KCNQ5 (HPRD) [PMID 12032157]; KDM3B (BioGRID) [PMID 33961781]; KDM5C (BioGRID) [PMID 15840729]; KDR (BioGRID) [PMID 35384245]; KIAA1671 (BioGRID) [PMID 35271311]; KIF14 (BioGRID) [PMID 31586073]; KIF1A (BioGRID) [PMID 33961781, 35271311]; KIF1B (BioGRID) [PMID 15840729, 33961781, 35271311]; KIF1C (BioGRID) [PMID 33961781, 35271311]; KIF20A (BioGRID) [PMID 31586073]; KIF23 (BioGRID) [PMID 31586073, 35271311]; KRAS (IntAct/BioGRID/HPRD) [PMID 11585916, 12727204, 20802526, 27684187]; KTN1 (BioGRID) [PMID 35271311]; LACTB (BioGRID) [PMID 15840729]; LIMA1 (BioGRID) [PMID 26496610]; LIN7A (BioGRID) [PMID 35271311]; LIN7C (BioGRID) [PMID 35271311]; LINC00839 (BioGRID) [PMID 30631154]; LMO7 (BioGRID) [PMID 15840729, 35271311]; LMTK2 (BioGRID) [PMID 35384245]; LMTK3 (BioGRID) [PMID 35384245]; LOXL2 (BioGRID) [PMID 31409639]; LRCH1 (BioGRID) [PMID 35271311].
CALM3 interacts with LRCH2 (BioGRID) [PMID 35271311]; LRCH3 (BioGRID) [PMID 35271311]; LRPPRC (BioGRID) [PMID 35271311]; LRRC59 (BioGRID) [PMID 35271311]; LRRFIP2 (BioGRID) [PMID 35271311]; LRRK2 (BioGRID) [PMID 20876399]; LTF (IntAct/BioGRID/HPRD) [PMID 1544444]; LTK (BioGRID) [PMID 35384245]; LUC7L (BioGRID) [PMID 15840729]; LUZP1 (BioGRID) [PMID 35271311]; LUZP4 (BioGRID) [PMID 25662211]; LY96 (BioGRID) [PMID 15840729]; LYAR (BioGRID) [PMID 35271311]; LYST (HPRD) [PMID 11984006]; MAGEA3 (BioGRID) [PMID 31267705]; MAGED2 (BioGRID) [PMID 35271311]; MAML1 (BioGRID) [PMID 33961781]; MAP1LC3B (BioGRID) [PMID 33545068]; MAP7D3 (BioGRID) [PMID 33961781, 35271311]; MAPK14 (BioGRID) [PMID 27421986]; MAPRE1 (BioGRID) [PMID 26496610]; MAPT (IntAct/BioGRID) [PMID 2123288, 26269332, 29382714, 35063084]; MARCKS (BioGRID/HPRD) [PMID 12577052, 24981860]; MAST1 (IntAct) [PMID 35044719]; MATR3 (BioGRID) [PMID 15840729].